# chemical compound accumulation: decreased (cellular iron)

Organism: Candida albicans SC5314
Source: Candida Genome Database phenotype annotations

Genes whose perturbation gives this phenotype (2):
- FET34 (ferroxidase): null, homozygous diploid, classical genetics, iron limiting conditions, no obvious growth defect in iron-limited medium PMID:23579686
- FET33 (putative oxidoreductase): null, homozygous diploid, classical genetics, iron limiting conditions, no obvious growth defect in iron-limited medium PMID:23579686

Parent terms: is a chemical compound accumulation: decreased
